PTBP1 (polypyrimidine tract binding protein 1) (part 3 of 5)
Homo sapiens, GTRD 20.06

Method: at least one ChIP-seq meta-cluster of the factor in the promoter, -1000 to +100 bp from the transcription start site

Bound genes, continued:
ABRAXAS2, LRRIQ3, TMEM114, TERF1, UBE3A, PIKFYVE, ENSG00000258504, CTRC, CRLS1, WBP1, MIR6081, ADM, HMG20A, H4C2, COPS9, AL359397.1, TAF1C, CHEK1, BCL7B, ENSG00000273297, SERBP1, ACAD10, STAG3L3, HACD3, LITATS1,
RASSF2, ICE2, FAM117A, LIN54, ENSG00000267689, ZNF503-AS2, SNORA73B, WWC2-AS1, ENSG00000269961, CSTPP1, LPGAT1, RIPOR1, MAP1LC3B, KIFC1, BBLN, COBLL1, GFPT2, AIF1L, KLK6, NEIL2, FOXN3, CACNB3, GOT1, PITPNM2, TXNDC12,
WDR70, EBPL, ENSG00000249311, AC116025.2, FAM53A, CFAP65-AS1, CORIN, FANK1, AC026691.1, ADAM17, AC110769.1, ENSG00000235035, STRN3, CMC2, RPA3, RHBDF1, AC006065.3, ENSG00000273189, ZDHHC7, ILRUN, NCOR1, AC024610.2, ZNF451, SNHG33, CHST10,
CEBPA, TUBB1, BCDIN3D-AS1, NSMCE2, FAIM, AC004156.1, MAP3K8, ENSG00000249494, CCNP, PDGFA, AC090826.2, EXOC5, STAU1, PWWP3A, WDPCP, ENSG00000279227, UBE2E1, PHLDB3, SMIM1, ENSG00000267001, TRAK1, AVPR1B-DT, HSP90AB1, ZC3H3, LINC01494,
ENSG00000224093, LOC101927687, AC017083.1, OAF, HDAC2, INTS9, PDXP, ATF6B, RECQL, ZNF354A, ENSG00000206828, ZNF25-DT, IFNGR1, CHST13, ENSG00000271727, ENSG00000230138, TMEM14B-DT, F3, TMEM150B, NUP62, SLC19A2, PLIN4, MCM3AP, UBE2D3, SCG3,
RUVBL1-AS1, LINC00642, PHTF2, MIR324, HSPBP1, RNF31, OVOS2P, CSGALNACT2, MRPL9, GH2, CSKMT, AHSA2P, IGDCC3, CHMP2A, RPAP1, MIR4726, EEF2K, NUP214, DLX2-DT, ADAMTS3, AL390294.1, IFNLR1, MRPL36, ZNRF3, AC011472.3,
C2orf42, RAB22A, AC090630.1, ODAD1, YIPF2, ENSG00000232412, LIPE, EXO1, BAG4, LOC105370802, FAM234B, FCHO1, KIF3A, ARID2, ITGA3, KCNQ1, MIR1229, DLC1, ENSG00000245059, LOC124904695, VCL, LOC100128079, SPATA6L, VPS4A, ENSG00000265316,
UBA7, RMND1, SLX4, MRPS26, IDH1, C14orf39, ENSG00000257808, COL20A1, LINC01426, DRC9, ENSG00000251550, PHRF1, ZC3HAV1L, ENSG00000220412, ELOVL1, NPAT, CLCNKB, ENSG00000276805, TMEM191A, UGGT1, SUSD1, IGLV9-49, TWF2-DT, CCDC102B, PCK2,
RNF121, RAB11B, SZT2, ENSG00000231441, TAP2, LINC00339, TRMU, RBM28, STK4, AC010198.1, TPD52L2, CNNM2, ENSG00000239332, PHPT1, MTRFR, PTEN, USP37, AP2M1, SYNJ2, AL161785.2, SLC35B3, SET, MED15P3, CEACAM16-AS1, ALDH1L2,
PURB, LDLRAD4-AS3, SLC5A11, THRA, PSMB4, ENO1, NEK6, XPOTP1, UBE2K, ENSG00000262304, MTAP, ZKSCAN3, RAB6B, DDX59, B3GALT1-AS1, STX1B, SLC71A1, NFE2L2, ATP5MJ, ZNF536, RSAD2, SPNS2, COMMD10, AC093585.1, CFAP157,
AC245014.1, KCTD21, ENSG00000283143, PECR, PGCKA1, UTP15, WDR24, PFN4, AC108058.1, BCAR1, CTF1, PPP4C, C1QL4, ENSG00000204685, ZPR1, OTUB1, KLHL26, ROM1, RASGRP2, CEP44, STX5-DT, AC106028.2, NMUR1, EIF4EBP1, PRRT1,
TRIM7, SMAD1, ENDOG, DENND1C, USP14, MEIS1, LOC107986277, SUZ12, BTG3, TMEM123-DT, MRPL21, QRICH2, BTG3-AS1, KHDRBS3, TSPOAP1, ZBED4, CCR5AS, SVIL-AS1, TRIM39, DNAI1, TMF1, KCNK12, GET1, SNX14, NANOS3,
CDK18, PPP1R14B, TMEM161B-DT, MRE11, SRSF2, ENSG00000279852, SFTA3, ENSG00000176124, FNDC3B, ANKRD36B, PPP1R14B-AS1, SOCS7, ENSG00000265799, AGER, EXTL3-AS1, SMCR8, RABGGTB, MIR4673, GTF3C5, AC068790.6, ENSG00000243501, IFT22, RNA5SP283, EFEMP2, SNHG19,
CCNE2, CYB5D1, PDZK1IP1, MTA1, PFDN5, CTDSPL2, RPPH1, SBDSP1, SLC22A11, DYNC1I2, SUV39H1, CPNE7, IMPDH2, SUCLG1, ENTPD6, ENSG00000258982, ENSG00000259080, PRPS2, IFI30, ATP2A3, ZNF512, SLC16A5, APIP, PLEKHO2, HAT1,
STARD7, DUX4L16, NHSL1, KLHL18, EDEM1, RRM2, MALSU1, BHMT, BMF, HECTD4, ARL6IP6, GPSM3, LRCH3, HEXIM1, VSNL1, MRPS34, BDP1, GATM, TMEM87B, VPS35L, CKAP2, AL358472.4, RINT1, LRRC27, ENSG00000270228,
ZZEF1, MADCAM1, ENSG00000232480, MRTFB, SNRPE, LINC00926, ENSG00000272888, METTL23, SREK1IP1, ENSG00000145979, TNS2-AS1, SLC34A3, VEZT, NTRK1, SPRED1, ZNF616, COL1A1, MIR3150BHG, HS6ST1, ATP7A, EHD1, CLN6, NT5DC4, VTRNA1-1, ITPK1,
MIR6779, PLEKHF1, ACTR5, KISS1R, ENSG00000246982, BCL3, PIERCE1, LOC105370103, CIMAP1C, ABLIM1, ACVR1C, MNX1, CDK11A, MAML1, TOMM40L, ACAA1, VAC14, LOC105369167, TMEM219, LEPROT, ANP32E, MIR3143, QPCTL, CFAP20, SLC35D4,
MALT1, ZNF92, ENSG00000237861, TEX261, ARHGAP44, FBXO25, ROPN1L, LOC101929698, GNS, AC104564.4, COX7B, TIPE2, CCDC144NL, LILRB4, PELP1, RIPOR2, HRC, ALOX5, SLC44A3-AS1, KIAA0513, LIMD1, GINM1, GALNS, MIEF1, IFT38,
RNF7, NHERF1, PKDCC, HLA-L, CISD1, ARHGEF26, ENSG00000249240, FANCI, ENSG00000260018, INTS3, ZNF385A, PIGT, FBXO6, ENSG00000232352, PLXNA1, WDR27, AAK1, ENSG00000260413, RABGEF1, ENSG00000254483, RN7SL2, SDK1, APOC1, BAZ1A, MCCC1,
ST6GALNAC6-1, UEVLD, ENSG00000267725, APOA5, CFAP210, NEDD4L, MRPS21, RHOT2, PAXBP1, MOSPD3, GPR89P, EPB41, MSMO1, TRAF6, NCEH1, AC010976.1, LINC02590, ENSG00000258658, BAZ1B, TM9SF2, ENSG00000271741, MRPL20, RPL12, ENSG00000188002, PMAIP1,
ENSG00000259685, ENSG00000205971, DHX58, SLC60A2-DT, CRYBG3, ZNF263, HYOU1, RAD51C, RPL23AP89, CD164L2, MTMR2, PGLS, AC010325.2, SLC24A3, UBAC2-AS1, BAHCC1, CFAP276, DOCK1, ARID3A, RPS15AP11, ENSG00000279576, ZDHHC24, FBLN2, TK1, DTL,
STEAP2, AVIL, NOC2L, MIR3663, RN7SL774P, RTN4RL1, SUGT1, ENSG00000252200, CCDC92B, PROC, NDUFS1, PAX8, PRDX2, RNA5SP146, ZNF781, SCIMP, ENSG00000235994, GID8, MADD, ENSG00000228620, WDR35, LIG4, GOT2, SNORA16A, PPIA,
VPS4B, CT62, TULP4, NMNAT3, R3HDML-AS1, AC115099.1, CKAP2-DT, NADK2, ENSG00000279014, EXOC3L1, BRMS1, PPP1R3B, SDCBP, ZNF362, RIIAD1, ENSG00000283332, DNAJC6, GGT1, MGC16275, ENSG00000281311, COXFA4, MIR34AHG, LINC01315, SGO2, H2AC25,
CHD4, IL11RA, FRMD6-AS1, SUPT7L, SDHAF3, ERBB2, EIF2AK1, VRK3, ANKHD1-EIF4EBP3, PPIAP46, TASOR2, DPP3, DONSON, URGCP, CGB1, MST1, DYRK3, RAD50, EMC7, PLCH2, RPL23AP7, MED8, EFCAB6, CAMSAP3, ZFR,
ENSG00000233656, BLOC1S1, FAM171A2, SLC1A4, MSH3, FKBP10, MIR17HG, CYSRT1, LINC02043, PELATON, TRRAP, PAQR7, ADGRG6, EBI3, USE1, AC145207.7, PRKCI, TANGO6, SRXN1, ENSG00000263311, ARSD-AS1, B4GALNT4, KPNB1, ENSG00000269590, TUBB4B,
CCNT2, MIR4453HG, GALNT18, DNAJB14, ZNF230-DT, TECPR2, NOTUM, DNAJB11, NAA38, PDE8A, TRAPPC12, PLCL2, AC092295.1, SBNO2, BST2, PDP1, MYO6, EOLA2, EGFR, HEY2-AS1, DNAJC27, ENSG00000206417, PPP3CA, AL356299.2, ISL2,
EVPL, ENSG00000267166, NUP54, BHMT2, PTK2, RIPK2, ERH, ENSG00000225675, GK, SPATS2L, LIMK1, CAPZB, CEP152, PPP1R1C, FAM114A2, ZBTB44, SELPLG, MST1L, DUSP1, RCL1, ENSG00000265060, A1BG, CRPPA, ENSG00000257800, ZBED5-AS1,
STIP1, CBLL1, KCNH2, SPON2, MGST1, ENSG00000254233, BLOC1S6, TMEFF2, AF129408.1, PDE9A, RPUSD4, SIDT2, CAPZA1, CDH24, BCS1L, TOMM20, TMEM268, BEGAIN, KCTD2, ARAF, ENSG00000257052, GUSBP2, HNRNPH1, TARBP2, SSTR5-AS1,
SMIM10L1, PDCL3, IL31, AL353622.2, SSU72, SAYSD1, RPS16, TTC23L, ENSG00000227702, KPNA5, MGAT4B, CEP131, ENSG00000115239, PAK1, HERC2P2, AC004754.1, AL031665.2, LSM6, NTNG2, CHFR, ENSG00000176882, AP2A2, MIR1-1HG, ENSG00000268364, MIR6771,
CFAP298, ENSG00000262481, HLA-H, SNORD54, CUX1, TXNIP, COMMD3, RPL5, CTIF, ITGB7, RBM18, TMEM169, ENSG00000249572, ABCC1, C1orf216, GNPTAB, ZDHHC1, MIR3195, EPB41L4B, DSP-AS1, GLT8D1, AC108134.2, INTS15, RNF138, NCKAP5L,
RESF1, LCORL, ABAT, TSPAN3, STARD4-AS1, RGMB-AS1, CLYBL, GET4, ZNF219, ENSG00000239523, TUBB2B, ZBTB1, KIFC3, TCEANC2, MAF, LINC00652, GLYATL1-AS1, CST6, CELF5, SLC38A2, PLCH1, STAT5B, RBM27, ENSG00000204791, ENSG00000279164,
ENSG00000224157, RNF182, USP38-DT, ZNF566-AS1, RPL9, LINC01409, ADAMTS7P4, AC233992.1, ENSG00000184012, PPP1R15B, CASZ1, PPP2R2A, SNORD42B, AL133396.2, TIRAP, ZNF140, ENSG00000276873, IFT56, ENSG00000197943, ST3GAL3, ZFP64, ENSG00000228288, UBE2G1, AGAP1, SDHAP4,
LRRK2, PSMF1, LNCMB1, LEKR1, TUBB2A, TFB2MP1, BMS1P4-AGAP5, IRAG1-AS1, ADGRE2, SELENOOLP, MMADHC, GRIA2, PINX1, PDF, ENSG00000250222, CEP162, TGFB2, PITPNB, CPNE5, ECT2, TRMT1L, FCGRT, TTC16, ZNFX1, RN7SL3,
RGS12, PROCA1, RABGAP1L-DT, ENSG00000197445, RAB21, MIR425, AL121772.3, AL049597.2, MARF1, SGCB, ZNF487, GEMIN2, TMT1B, ZNF628, MATN1-AS1, INTS13, LOC391741, YKT6, TEX55, PRR4, SLC4A3, SNRPC, C9orf40, RASL10A, RAN,
AL133243.2, SMARCE1, CCNG2, SPRING1, ENSG00000267395, CYP4B1, RNF207, AC053503.5, ATRX, BPIFB5P, ZFAND3-DT, HNRNPAB, ZNF496, ENSG00000269646, DTWD1, U2SURP-AS1, EPN3, BLOC1S3, ARFGEF1-DT, AP001160.3, AREL1, RAB33B, MRGPRF, HPS1, LOC105372244,
ENSG00000116957, CCDC191, RBM10, PRR29-AS1, TRPM2, ZHX2, CROCC, MAZ, ARHGEF12, SNTA1, TRA2A, RBM45, AP5S1, SNHG5, SETBP1-DT, SLC25A39, LENG9, STXBP5-AS1, ARHGEF25, MCHR1, ENSG00000268133, SUOX, LTBP3, ERP29, ZMAT2,
RAB11FIP5, ZNF598, FDPS, TCEANC, ADRM1, PDRG1, SNORA38, OPLAH, DIAPH2, RPS15A, RHOBTB1, SLC2A11, GPR35, KNTC1, DCAF12, PPM1F, IGF2R, CXXC5, ENSG00000255535, ENSG00000256720, PCSK7, CELSR2, AURKAIP1, MC5R, KLF4,
SLAIN1, ANKRD13D, GTF3C3, EDC4, EGLN1, WNT3, KRT8P9, Z82214.1, PRKRA, TM4SF1, ZNF551, SH3BP5L, PAX5, RBM33, TEX19, ENSG00000259347, LPO, BCL2, PARP3, C18orf32, NELL2, TRPT1, AP1S1, ACER2, UBOX5-AS1,
ONECUT1, PDK2, ZMYM3, AP5M1, WASF1, NDUFB6, RABL2A, CTU2, AP001619.1, SBNO1-AS1, MIR6835, AC064874.1, FAM107B, DCBLD2, TACC2, STOML1, NIM1K, ENSG00000275948, ENSG00000250600, LOC101927702, FABP5P3, ARRDC1-AS1, AC009065.7, MYL6B, SLC19A1,
PCGF3, SETD1B, ARPP19, GHRL, GSE1-AS1, GATD1, CCDC125, NT5DC3, SYCE2, LINC00656, RIBC2, ENSG00000240350, ZNF91, SAXO6, SNRNP70, LINC01843, ZSWIM2, TMEM18, TRIM40, MELTF, TMEM185B, RBM38, C6orf47, ENSG00000258657, PDLIM1,
ETFB, TRABD2B, CNTD1, ALG11, RIOX2, TSKU, VAV1, AC044849.1, E2F8, SPSB1, POU2F1, GLUL, AC092120.1, TPBG, DPP8, RELT, EFHD2, HSH2D, CDS1, KCNS3, ENSG00000273217, WDR53, LCTL, PNP, TM9SF1,
HHIPL1, QPRT, TMC6, AJ003147.2, ENSG00000180071, MDH1, ELAC2, RPS6KB1, PPIC, TLN2, LOC112267977, AL354811.1, HEXIM2, TIAM2, PEDS1-UBE2V1, MIR1284, ENSG00000258384, AC024575.1, SPRY4, ACBD3, SUGT1P4-STRA6LP, AC138811.1, ENSG00000226803, KIF13A, TECR,
DNAJB1, SLC7A2, AC079305.1, RNF114, TIGD6, LINC01276, STAT3, EMC1-AS1, CAST, GTF2IRD1P1, POLA1, ISCA2, MFF, LRIG3, NSUN4, DCAF16, ENSG00000256861, MEGF6, LINC02971, ORMDL2, CTSZ, AC117500.3, ZNF146, MIR3187, PFAS,
FBXO48, AC109597.2, SPATA33, ARPC4-TTLL3, FOXA3, ZNF689, ANKS3, PALM, FOS, NOVA1, AL355075.4, IPO9-AS1, KLHDC4, ENSG00000244513, SENP2, H2BC7, LINC00261, SLC17A3, JMJD8, PC, ZNF485, ARPIN-AP3S2, LINC01849, MT-TL2, PSMC4,
FAM89B, NME3, DSTYK, LOC105372738, TMEM94, PNPLA8, SEMA4G, CDC34, CCDC163, RAB29, LRRC8B, VCPIP1, ITPKB, TMEM186, ATP6V0A1, MIR6807, SLC35B2, FAM242A, C5orf47, RNU4-1, CCDC159, TCF12, PARP2, CD99, MGST3,
PFKM, ENSG00000248278, VEZF1, FRMD3-AS1, SAMTOR, SNORA61, CS, SLC66A1, ANGPTL6, C8orf44, PACSIN2, BOD1, WDR38, ABCE1, SERTAD2, BAZ1A-AS1, GGA3, PHF19, DIS3L2, CCDC137P1, TMEM14B, WDR47, LINGO1, STRADA, ANKRD40,
ENSG00000159239, LOXL2, SNORD48, BRSK2, MTPAP, CCNO, UQCR11, MAGI2-AS3, PATL1-DT, SLC22A31, YARS1, GAPDHS, ZNF45, EIF3E, NIT2, STX18-AS1, PRR7, GLIS3, TTC32, KLC3, GNL1, HAUS6, DCAKD, LINC00485, SRP72,
HOXC-AS2, CCDC126, HES2, NECAP1, RBM26, NFE2L1-DT, OR10V2P, DENR, CRIM1, PLCB2, TMEM167A, AC108488.1, CHCHD2P1, MTG1, ENSG00000265451, MAPK15, H2BC8, ZNF778-DT, ENSG00000250344, PIK3CD, AC026979.1, ENSG00000250644, DDR1, ZNF738, ALDH1A2,
MAGOH, FOXO1, AC022784.2, LSR, CD9, UNC79, CHCHD10, KDM5A, SNORA70, ITGB4, AP3B1, ENSG00000255432, R3HDML, VAX2, PLEKHA2, UCKL1, PLCL1, PPP1R37, LINC00620, ENSG00000261514, DGKH, GLS, AC016257.1, MAPKAPK3, GRIK4,
AL160291.1, COQ6, ST7L, ZC3H10, CROCCP2, GSKIP, BCL9L, AC068987.2, OLMALINC, ACSL6, CHLSN, TSGA10, PHOSPHO1, PDGFB, GLT8D2, RPS21-DT, SLC5A3, PPP3CA-DT, ENSG00000256950, SRP68, CD276, LOC124902453, SNORA59A, GNPDA1, DNAAF4-CCPG1,
HNRNPA1P21, Metazoa_SRP, TOR4A, ATXN1L, LRP5, AC115618.1, CRIM1-DT, PCLAF, ARFIP2, SLC37A3, MAPK1IP1L, ZNF606, CALCOCO2, RBM20, ENSG00000272752, AC008760.2, SPSB3, EXD2, ARVCF, S100A4, NUP160, NR2F1-AS1, CEP104, MLLT10, ENSG00000228404,
RNU2-58P, TCEA1, TIMM10B, PEX5, LINC01780, FAM181A, EEF1AKMT2, NPM2, ARRDC3-AS1, NME4, ERG28, ARF6, ADARB1, PPP1R8, LINC00523, METTL14, ANKRD65, L3MBTL1, ENSG00000267736, SYPL2, AP2A1, ENSG00000277357, SLIRP, FOXF2, MYLK,
AC092746.1, AL158211.3, SNAPIN, AC099343.2, IGSF11, ZCCHC9, METTL17, CPA1, NMD3, TMCO1, MIR4519, CDC42EP4, NCAN, ENSG00000230910, TRAPPC9, AL136295.2, GID4, ENSG00000268186, ARMC8, SRCAP-AS1, KBTBD8, PSMC1, GOLGA2, VPS25, SGMS2,
PCM1, APBB3, TBX2, DCLRE1C, MRPL45, ENSG00000269968, AC008667.4, MPV17, PLEKHN1, SNORD1C, FYTTD1, ENSG00000258527, PDXK, ENSG00000272617, SYCE1L, ENPP3, AKAP7, MAP3K11, ARHGEF17, AL050403.2, ENSG00000263096, NME1-NME2, PGM2L1, SNX5, CBFA2T2,
IGFBP4, EFHC1, CLK2, TVP23C-CDRT4, DRG1, AC090115.1, CMTR2, NUP37, THOC7, AC118344.1, HCP5, PNRC2, ADAMTS6, GADL1, LOC105369728, KAZALD1, ENSG00000226510, PLK5, SPATA41, LINC00853, MORF4L1, PDGFD, HMGN3, SLC68A1, AC020658.4,
AC012485.1, ZFYVE28, ENSG00000248925, ZNF703, MRPS11, EIF4A1, RORA, LRP8, KNL1, CRIP1, RPS21, FAM162A, ORC2, ENSG00000279610, RAD18, NORAD, SF3A1, FOXP1, TUBGCP6, ZCCHC4, NR5A2, CEROX1, DEUP1, CAPN5, RPL7L1,
FTL, GPCPD1, DANCR, CETN2, NDUFAF3, RNY3P11, PYCR1, ZNF878, RO60, ENDOD1, TPH2, RPTOR, AC011995.1, ENSG00000255121, HSPD1P7, INPP5D, PLPPR1, ARRDC1, ELOVL2-AS1, ABHD15, SRRD, SF3A3, SLC25A22, PACC1, DOC2A,
SERPINB8P1, GCA, GPANK1, KIF4A, H2AC8, ALOXE3, EIF1B, ENSG00000175170, SSR2, BCAT2, AC087289.2, DYRK2, RABIF, VIM-AS1, HINT2, MPHOSPH6, AP1G2, SULF2, DENND6A-DT, CMTM8, BANF2, ENPP1, DLL1, MRPS17, MYO1F,
MRGBP, PART1, GOLGA8B, SGK3, EDC3, UNC45A, NSD2, CACNA2D4, PARG, CYLD-AS1, HCG18, RHOBTB3, IL13RA1, TMEM248, DDX31, DORIP1, ENSG00000224321, BUB1, SMCO4, MIA2-AS1, ARID4A, SERP1, RPS19BP1, IMMP1L, MIR6124,
DPF2, ATF4, SLC35A2, ANKRD36C, TIMM8A, SCG2, IGSF9, RPL19, MRPL33, RPL13, C1D, ANXA2R-AS1, ORC3, SENP7, RCE1, NOL4L, ADA, SPATC1L, PEX11G, MIR6881, PPP1R15A, SLC16A6, AC103952.1, AC016876.3, VIPAS39,
PIP4P1, ENSG00000223398, AL034428.1, Z93241.1, KRT42P, AC233992.3, ADCY7, MPIG6B, AC074050.2, LEO1, UVSSA, RBM3, SGSM3, SVIP, SNORD28, PRKN, AL583722.1, MIR4530, SURF1, G3BP1, RNF2, CHRNE, RBM15, CGN, IDH1-AS1,
C3orf86P, FIBP, PPP4R3B-DT, POLE, AC009093.4, LANCL1, CYGB, ATP6AP1-DT, TAP1, PNCK, RACK1, CDT1, DNAH10, ENSG00000272068, NFKBIB, EPB41L3, AL132711.1, TRIM25, PXYLP1, FANCB, BANP, AL583722.2, ENSG00000226747, AC092171.2, AL157938.2,
ATP11A, INHBE, SATB2-AS1, CREBL2, AC074099.1, VPS13B, ANKRD49, TMEM91, PLEKHH1, PLEKHH3, EFNA3, OSR2, DALRD3, AL359915.1, ATF7IP2, ACTB, PEBP1, RARRES2P10, TVP23C, CSAD, ENSG00000272693, MAPK8IP3, LINC02324, SAT1, EPHA2,
NOL11, SPINDOC, RPSA, CD226, HSPD1, AP003680.1, L3MBTL2, DNAJC5, MOSPD2, GNB4, AHCYL1, ZMIZ1, RAD51AP1, WWP1, ALG10, CSNK1G1, SUGT1-DT, MARCHF6-DT, ENSG00000259319, AC106738.1, NPM3, CRISPLD2, MIR206, CMBL, LEPR,
THAP11, COL18A1, PITPNC1, PRKCSH, GCN1, DTD1, ZNF614, EIF2S3, MED7, AL391262.1, ENSG00000258325, TMEM37, MAVS, CUTALP, HSF4, NSMF, LAT, MAK16, SKP1, THUMPD3-AS1, LINC03100, SYNE3-AS1, WNT10A, GRHL1, IFRD2,
DSN1, VGLL2, ENSG00000273154, ENSG00000253320, BCL2L11, MT-ATP6, PJVK, ERGIC1, REPIN1, ENSG00000265690, WFDC1, ZNF107, GSDMB, ENSG00000258790, PACRG-AS2, HS3ST2, ENSG00000280303, NIT1, AC026469.1, CDK5RAP3, CARD11, AC008635.1, PRR25, NAA20, LAMTOR4,
CENPB, HSPE1P22, TMEM237, ENSG00000261029, CBX3P2, PSMB10, FASTKD5, AMOTL1, DHX32, SPECC1-DT, DACT3, AMPD3, LINC02611, AGFG1, PLA1A, RPL36, CTTNBP2NL, GNAS-AS1, PIDD1, ARHGAP31, ZBTB44-DT, DDX3X, PIGO-AS1, CELSR3, ODR4,
PSMD7, ENSG00000248702, ENSG00000279979, JMJD6, MMGT1, ENSG00000255182, KDM1B, ENSG00000273341, LRSAM1, ADD3-AS1, COMMD9, BOD1L1, YRDC, ENSG00000263293, NDRG2, AC245884.8, FANCE, LINC03048, WSB2, ZNF7, LOC100507053, SHROOM3, DPH5, DDI2, FBXL2,
ZNF248, AC087388.1, SNRNP200, PGD, ZNF783, CALD1, XPO7, CSK, CADM2, ASF1A, SLC7A6, VGF, MRM2, TIMM9, AC040914.1, AL356488.2, CA13, AGL, CASP8, ENSG00000267335, WDR83, TRNAU1AP, FAM169A, MIA3, PLPP5,
AC138028.6, MAP4K4, THPO, ANKRD13C-DT, ENSG00000273049, RPRD2, AP003419.3, C20orf144, TMEM69, ENSG00000229666, MED24, DHX16, UPF3A, KPNA6, SLC25A47, C12orf57, ZNF256, PAIP2B, COQ5, RPS13P2, C16orf95, TMPRSS3, CENPA, ENSG00000203761, AP1M1,
PPP1R35, AC022784.3, MYL11, SLC17A9, CBX4, NANS, GRSF1, ENSG00000229388, AC019131.1, ISG20L2, TAB1, JPH1, CYB5R3, MIR3928, SLC9A3-OT1, AC103858.2, MAF1, ARL2-SNX15, YTHDF3, RDX, RELA, MCM10, DMAC2, AC019118.2, SRL,
TGFB1I1, ENSG00000255073, TRIM11, XPNPEP3, AL137802.2, VILL, ODF2, EXOSC3, DBR1, KLHL27, RPS25, RBMX, RN7SKP168, LIN28B-AS1, NDUFA6, LINC02965, ZNF691-DT, CD22, IL11, FBXO38, TMEM43, MCM9, ENSG00000267191, IGFL4, NGDN,
SPATA7, ATF3, GALNT10, MIP, NEK10, ENSG00000279370, ENSG00000225392, HSD17B6, NOP58, CLIC4, MIR1250, ERVE-5, SPPL3, USP28, MT-TS2, CDK4, EFR3B, AKAP2, TBCCD1, HIVEP2, APBA3, RBSN, CCDC134, DYNC2I2, NAA80,
DLG2, SIRT6, RPS20, MUC1, ENSA, TNFRSF1B, AC018521.3, LOC124902860, GIPR, ENSG00000226944, SYNCRIP, NFATC3, POMT2, ENTPD5, RAB5IF, ADHFE1, EZR, LOC100419572, ENSG00000264834, ENSG00000111671, COL26A1, ANKZF1, TUBB, PHF13, SLFN13,
PMS2CL, AP003068.1, INTS6L, SDE2, ENSG00000233547, AC016405.1, ZNF84, ARL5C, SMPD4, ENSG00000277502, CERS4, MIR208A, ZBTB41, ENSG00000230647, SAMMSON, RAP2C-AS1, TMC7, ATG16L2, KAT14, ENSG00000259826, ARL3, IGBP1, TPI1, SNRPB, RHBDD1,
NOVA1-DT, SLC2A1-DT, IFFO2, NUDT18, DENND10, ENSG00000257155, AC022146.2, CMTM6, RHNO1, ZNF423, NTN4, MAPK12, HIST1H3B, MIRLET7I, ADAMTS14, RPL21P25, MOGAT1, OPN3, GMDS-DT, PSD4, LINC01252, ISOC2, PSME3IP1, TFR2, KANK4,
KANSL3, LINC00839, PLS1, APBB1IP, MX1, OSTC, SELENOK, OTOP2, SGTB, NDC80, KCNG4, ACYP1, ACADM, ACIN1, CACNB1, MYEOV, NOL8, KDM5B, DCTD, WIPI1, ZNF223, PUS1, PCDHB2, MAP1S, MRPL48,
CPSF4L, POC1B-GALNT4, KANK2, PRRC1, ARPC5, FRMD5, RASSF7, MYO7A, KF456478.1, NPAS1, BCL7C, FBXL19, SPATA20, PDZD9, SPATA13, ZNF740, RN7SL832P, PDZD7, LINC01623, ZNF195, SLC12A5, MYG1, PIWIL4, CABLES2, PLCG1,
KIFC2, SNX22, CD59, ENSG00000251508, NDUFA11, ANKRD17, C4orf36, RNF24, HLA-DPB1, PPT1, ENSG00000279143, ALPL, ENSG00000223797, PXDC1, PDE4D, ENSG00000280419, ENSG00000230415, MBNL1, IGLVV-66, AL049780.2, VWA1, SUPT6H, USP34-DT, CDC25B, ZNF382,
MEMO1, AHSA1, COMMD6, ATL2, NELFA, SPOP, UPP2, SRRM3, SMU1, KLF6, SSBP1, ARHGAP1, ENSG00000224032, C10orf67-AS1, BTBD7, PRDX5, IL1R1, SMARCC1, APEH, LMNB1, ZNF282, LRRC23, PRXL2C, ENSG00000242531, PRDX6,
GARRE1, MGAT4D, SEZ6, WNT7B, CDHR2, FOXA1, KDM3B, SGF29, ADNP2, WASH3P, COX18, PDS5A, DHX36, ING3, DPY19L4, PRKCE, ENSG00000254635, AC016526.4, STAM, VWFP1, STIL, H2BC16P, TMCC2, COMT, SPTSSA,
PKD1L2, PPP3CC, CIAO2A, FARSA, LINC02321, MCRIP1, ZFYVE9, QKI, SMIM13, MUC3A, CCDC138, LOC112268198, PACRG, ITCH, AC120498.10, SMG1P1, ECI2-DT, RAP1A, TBX3, ENSG00000260519, SH2D6, TESC, CCDC150, KIF25, RNF32,
TTYH1, ANKRD13A, MCM4, SUGT1P3, SNX9, SPTBN2, HTR6, SEMA3C, HLA-F, PSME4, MEF2A, COX6CP7, NUCB1, SLC23A3, SNORD51, YY1AP1, LOC105377155, FHAD1, PRMT3, NUP93, IGF1R, GLIPR2, MCFD2, TMEM51-AS2, CTSC,
GATA2, PRR5, STX8, CFAP53, KIF1C, RPP40, ZCWPW2, MIR6823, TOMM22, PCK1, UBB, GLYR1, NRBP2, ENSG00000267699, RAB40C, RBM23, APH1A, HOOK2, TCF3, HCFC1R1, RTBDN, MTMR9LP, C2orf68, PAQR9, LINC02709,
MRFAP1, C14orf93, CCDC106, CD24, ENSG00000273155, TMEM52, ZNF699, IZUMO2, TLX1, TANK, AC092807.3, SERPINI1, ENSG00000280407, DDAH2, LOC100996437, AEBP2, RAC3, TFAP4, SNRPD1, ZSCAN29, AP001372.1, CHD8, RRM2B, TNFRSF10A, AC092171.4,
AC099811.5, NRAV, TGFA, DCDC2, ZYG11A, AC011495.3, DPF3, MARCHF6, IFT80, EPS8L2, RNASEH1-DT, ENSG00000267140, SAPCD1, DDX43P3, DRAM1, MGRN1, BUD13, ENSG00000228274, ZMYM5, HDAC11-AS1, ENSG00000274884, TMEM64, LINC01962, AQP3, ENSG00000255439,
UNG, CLDN6, IPO11, SLC43A3, ZNF66, MRC2, TOMM20L, UBAP1, ZNF653, C8orf88, CAT, ARRDC3, REST, CATIP, ZBTB5, RPSAP59, POU2F2, MFSD2B, ATAD5, FEM1A, GPR158, LACTB2-AS1, PPID, RAB28, XYLT1,
DCUN1D2, RRS1, GLMN, ERN2, ENSG00000261691, SLCO4A1-AS1, INSIG1, B4GALNT3, SPAG5, LENG8, PACSIN1, AL928654.2, LINC01022, RNF144A, ADD2, GOLGA4-AS1, LOC124904642, DOK4, FKRP, PPP1CA, TTC19, ARL6IP5, snoZ196, CYFIP1, CAPN1,
C2CD2, AP001267.1, ENSG00000213069, IMP4, TTC39B, ALKAL2, FGF13, NT5C3A, CSTF1, FUCA2, SNORA68, AC099524.1, FILIP1L, NINL, SMG9, ELF1, TRPV4, KMT2E, ACAP1, LCN10, CAPS, NXN, DDX1, COL6A4P1, UBE2N,
PLEC, FURIN, NENF, NUTF2, PTCD3, PDS5B, PRRT3, RNVU1-14, COASY, BZW2, AMD1, PABPC1L, MIR145, AL139099.4, LINC01775, DOCK2, INTS6-AS1, LINC02139, FUCA1, BRWD1, AC092117.1, ERO1B, GTF3C2-AS2, CFD, HIF3A,
CABP1-DT, PPP1R11, POP5, IL4R, KCNN4, FRMD1, POP4, C9, LINC01864, PPIL3, SKIC8, TASP1, DEF8, AC034102.3, BROX, PSMB8, EMBP1, CHCHD2, EEPD1, VWA8-AS1, CBFA2T3, SLC39A11, ENSG00000211674, C11orf68, BRK1,
IGLV1-36, ARID5A, ZFHX3, ADI1, ENSG00000235010, MRPL37, ENSG00000278334, PLEKHM3, MIEF2, GAL3ST4, LOC105372480, Z97653.1, LINC02356, IL12RB1, ENSG00000234279, LAMB1, AC008443.4, SUPT16H, IPO5, ENSG00000215381, TMEM101, ENSG00000273432, IRF9, TBL2, ENSG00000213888,
ENSG00000239969, TMED5, PPP5D1P, ESCO1, CFAP73, PSMG4, CISH, SGK2, ENSG00000246560, KATNBL1, ENSG00000267036, LRMDA, MAD2L1BP, CDC40, C10orf88B, ENSG00000254732, ZNF623, NHERF2, AVP, OSGEPL1, PEX3, SEH1L, HPRT1, ENSG00000260007, SNORD3J,
ENSG00000130703, SNORD45C, S100A11, CASP8AP2, COL17A1, TRIM14, ZNF513, SMG1P5, CYB5R4, SCGN, CPSF3, ENSG00000260093, MYO18B, SCNN1G, SCPEP1, TMEM63B, LIN7C, SUCO, LOC645967, GOLT1A, JRK, PPP1R12C, BECN1, NKD1, CARHSP1,
CCNYL7, ENSG00000279423, SNRNP35, PCID2, IGFALS, DHCR24, CPAP, ERN1, FZR1, WAPL, NDUFA7, ENSG00000261239, MAST1, AL121985.1, FIBCD1, DHX37, NEAT1, TRIM62, CSRNP2, ELN, SOAT1, CBLL1-AS1, AP005329.3, CNGA1, TUFM,
PSMG1, PTPRVP, SYCE3, ATOX1, COPE, PRPF40A, ZFAND5, CLSTN1, MEX3A, WHSC1L2P, AL356481.2, MYRF-AS1, PPP1R3F, ENSG00000226200, ZNF391, ENSG00000279412, PDLIM7, VRK2, KCNK7, ENSG00000249898, KIRREL3, AC009163.7, PRRT1B, ENSG00000214900, DHRS7,
HEATR1, ENSG00000204860, ASB16-AS1, DTYMK, SLAIN2, H4C8, TAF1D, CDC42SE1, SNHG15, THOC2, ENSG00000273167, YWHAEP7, ESRP2, FBXL20, SIRT1, RBPMS, PSMD9, HPD, PTPRH, ENSG00000279599, FBXO5, ENSG00000272053, AC064836.3, WBP4, PIEZO1,
ZFHX2, PTPN18, ZSWIM3, ENSG00000274086, SSC4D, AL109976.1, FKTN, ENSG00000199691, RBBP5, RNU6-1160P, CIAO3, CTNNA1-AS1, TRIM9, MFNG, SLC35E1, ENSG00000257126, TIGD3, EVA1A, ROCK1, MFSD11, SLC38A1, CEP250, BMP8A, LIPA, NGLY1,
SAT2, AC010551.2, VTI1A, NDE1, LRIG2-DT, NFE2, GSTCD, SPATA17, BBS10, ENSG00000281501, HMBOX1, ETFRF1, ERLIN2, PLGRKT, FHL1P1, GPRC5B, MT-TL1, PARN, RNF220, CYC1, MGAT1, INTS5, ENSG00000229140, KIAA1143, ENSG00000283549,
H3-3B, RNY1, ENSG00000225981, TRIM28, PLAC9, BTBD3, LEMD3, TMEM119, ENSG00000259910, APLP1, PDCD1, COL16A1, ATXN7, AC005789.1, AC015977.2, RN7SKP92, GOT1-DT, ENSG00000246334, ENSG00000273066, FSD1L, MDC1, PRPF4, CAPRIN2, MYO19, BRF2,
SLC16A3, SLC25A10, AC026740.1, ZFYVE16, EPS8L3, GDE1, OSTF1, SRGAP1, ENSG00000274322, OSBP2, FAM131A, UXS1, TMEM234, FHOD3, IL15RA, ABCB6, EGLN3, AC104985.1, ENSG00000279879, SLC30A9, TSHZ1, SNHG10, CACNA1A, ZNF101, ATP6V0A2,
AC022916.1, ENSG00000274547, NR2F6, PPIL4, VPS26B, ENSG00000280087, ENSG00000269388, TARS1, SNORD38B, TSPAN10, ZSCAN16-AS1, KIRREL3-AS3, AFG2B, ENSG00000249679, ENSG00000272692, TMEM139, MARCHF2, ANKRD16, LINC02029, PON3, ZNF214, NFX1, RANBP3-DT, CFL2, TBC1D32,
ANKHD1-DT, ZBTB32, LEPROTL1, CZIB, IKBKE, BARD1, LGR4, FKBP1B, ENSG00000251161, SAMM50, ALDH5A1, FGD6, ENSG00000260714, RPS6, GRIN2C, MAGOHB, MTHFD2, TRIM13, SLC29A1, POMGNT1, PLOD1, FAHD2A, CENPQ, TMEM72, C6orf62,
BCL2L1, FES, NCBP2AS2, AP001628.1, DMXL1, RNF122, INTS10, ENSG00000278822, ROCK1P1, SPACA5, TMEM253, PCBP2, MCCC2, MIR6730, CWC25, CENATAC, ZC3H13, OOEP, DNAJC24, PRAME-AS, ENSG00000273015, FRA10AC1, MMP15, KILH, STK24,
HSD17B1-AS1, HAUS1, ENSG00000234233, ITGAE, ENSG00000235945, SNORD88A, MIR9-3HG, ANKAR, YTHDF2, ZMYM6, PADI4, EFNB2, KIF27, SLC35A5, SELENOW, GLMP, ARL4A, SF3B5, H4C12, KRTAP10-6, TAOK2, RERG, PHKA1, ENSG00000279253, U2AF1L4,
NSL1, SNHG1, HEATR5A-DT, HNF1A-AS1, BCKDHA, BAZ2A, ENGASE, DDX49, HEY2, AL662844.4, MIR328, UBE3D, MTERF4, TTC29, SNRPD3, MTA1-DT, ZNF334, ENSG00000283233, ENSG00000261575, EWSAT1, HNRNPA2B1, PAN3, DLEU2, YME1L1, CLK1,
TXNDC11, AP001267.4, SRR, ENSG00000271443, VTRNA1-3, AC008622.2, HAPLN1, CREB3L3, GADD45A, ENSG00000260669, FAM78A, CEBPG, MDM2, CHMP7, MRPS2, PAH, PHYHD1, PAK5, KANK3, SDCCAG8, XRCC5, NLE1, ADAMTSL4, ZC3HC1, TEX14BP,
ASGR2, RNU6-911P, ADGRB2, LRP4-AS1, IRF2-DT, LOC124900430, FBXL8, PRRT3-AS1, ENSG00000259171, ENSG00000272677, TCIRG1, GBX1, GPRIN1, HEATR5A, ZSWIM7, LINC00954, LRRC59, ZDHHC17, TDRD12, PRRG2, FOXP2, C1orf146, RNU6-244P, SKI, FNBP1,
SLC43A2, IPMK, AC016586.1, TYMS, DCAF11, LOC124903567, RPL13A, EMC3, LTBP4, AC008750.5, CEP55, NDUFAF4, KLHL12, AC021549.1, MYO1E, ERBIN, SNAPC5, ZNF821, KDM3A, ZC4H2, SEC61G-DT, GDAP1, FZD2, WARS2-AS1, ENSG00000282501,
CABLES1, SLC25A17, AL662797.1, ACVR2A, ENSG00000274922, MAST2, CRYM, LOC124903852, CPOX, F5, FOXP4-AS1, ENSG00000225938, ERRFI1, LOC101929609, TEAD4, SLC35A4, ENSG00000196295, RRAGC, STAU2, CYP4F3, NPHP3-ACAD11, ATF7, RBL1, TEKT1, ENSG00000274269
